box H/ACA sno(s)RNA processing
Saccharomyces cerevisiae S288C, Gene Ontology annotations

Any process involved in the conversion of a primary box H/ACA type small RNA transcript into a mature box H/ACA RNA.

Identifier: GO:0034964
Parent terms: is a box H/ACA sno(s)RNA metabolic process; is a sno(s)RNA processing
Child terms with annotated genes: box H/ACA sno(s)RNA 3'-end processing (1)
Aspect: biological process
Evidence codes: IMP mutant phenotype

Genes annotated directly (1):
- RNT1 (ribonuclease III): involved in, IMP PMID:23201338

Further genes annotated to more specific terms (1):
CBF5
